GO term: NAD(P)H dehydrogenase (quinone) activity
Species: Pseudomonas aeruginosa PAO1
Database: Gene Ontology annotations
Description: Catalysis of the reaction: NAD(P)H + H+ + a quinone = NAD(P)+ + a quinol.
Identifier: GO:0003955
Parent terms: is a oxidoreductase activity, acting on NAD(P)H, quinone or similar compound as acceptor
Child terms with annotated genes: NADPH dehydrogenase (quinone) activity (2); NADH dehydrogenase (quinone) (non-electrogenic) activity (9)
Aspect: molecular function
Evidence codes: IBA biological aspect of ancestor; IEA electronic annotation; IMP mutant phenotype

Genes annotated directly (8):
- PA0853 (oxidoreductase): enables, IBA
- PA1204 (NAD(P)H-dependent FMN reductase): enables, IMP PMID:25085734; IBA
- PA1224 (NAD(P)H dehydrogenase): enables, IBA
- PA1225 (NAD(P)H dehydrogenase): enables, IBA
- PA2580 (hypothetical protein): enables, IMP PMID:25085734; IBA
- PA4975 (NAD(P)H quinone oxidoreductase): enables, IMP PMID:25085734; IBA
- PA5190 (nitroreductase): enables, IMP PMID:25085734
- wrbA (NAD(P)H dehydrogenase): enables, IMP PMID:25085734; IEA; IBA

Further genes annotated to more specific terms (8):
- nuoB (NADH-quinone oxidoreductase subunit B)
- PA1883 (NADH-quinone oxidoreductase subunit A)
- nuoA2
- nuoK (NADH-quinone oxidoreductase subunit K)
- nuoD (NADH:-quinone oxidoreductase subunit C/D)
- PA1024 (nitronate monooxygenase)
- nuoI (NADH-quinone oxidoreductase subunit I)
- nuoN (NADH-quinone oxidoreductase subunit N)
